# protein-fructosamine 3-kinase activity

Organism: Sus scrofa
Source: Gene Ontology annotations
Aspect: molecular function
Evidence codes: IBA biological aspect of ancestor

Catalysis of the reaction: ATP + a [protein]-N6-D-fructosyl-L-lysine = ADP + H+ + a [protein]-N6-(3-O-phospho-D-fructosyl)-L-lysine.

Genes annotated directly (1):
- FN3K (fructosamine 3 kinase): enables, IBA

Identifier: GO:0102194
Parent terms: is a kinase activity; is a catalytic activity, acting on a protein
